Organism: Homo sapiens
Source: Enrichr library DisGeNET
Set type: genes associated with a disease
Resource: https://www.disgenet.org

Genes (18):
- PDCD1 (programmed cell death 1)
- NOS1 (nitric oxide synthase 1)
- PDLIM7 (PDZ and LIM domain 7)
- CFLAR (CASP8 and FADD like apoptosis regulator)
- KLRD1 (killer cell lectin like receptor D1)
- NOS2 (nitric oxide synthase 2)
- PRDM1 (PR/SET domain 1)
- TRBV20OR9-2 (T cell receptor beta variable 20/OR9-2 (non-functional))
- NCAM1 (neural cell adhesion molecule 1)
- MME (membrane metalloendopeptidase)
- FCGR3A (Fc gamma receptor IIIa)
- CD274 (CD274 molecule)
- RHOJ (ras homolog family member J)
- ABO (ABO, alpha 1-3-N-acetylgalactosaminyltransferase and alpha 1-3-galactosyltransferase)
- SOAT1 (sterol O-acyltransferase 1)
- TNFRSF8 (TNF receptor superfamily member 8)
- JAK3 (Janus kinase 3)
- FCGR3B (Fc gamma receptor IIIb)

Gene list: Nasal Type Extranodal NK/T-Cell Lymphoma
